Gene set: protein k63-linked deubiquitination
Species: Homo sapiens
Database: Harmonizome dataset GO Biological Process Annotations
Description: A protein deubiquitination process in which a K63-linked ubiquitin chain, i.e. a polymer of ubiquitin formed by linkages between lysine residues at position 63 of the ubiquitin monomers, is removed from a protein. (Gene Ontology, GO_0070536)
Link: http://amigo.geneontology.org/amigo/term/GO:0070536
Set type: biological process
Association: gene-biological process associations from curated gene annotations
Measurement: association by literature curation

Genes (20):
- TNFAIP3 (TNF alpha induced protein 3)
- ZRANB1 (zinc finger RANBP2-type containing 1)
- OTUD1 (OTU deubiquitinase 1)
- USP25 (ubiquitin specific peptidase 25)
- CYLD (CYLD lysine 63 deubiquitinase)
- BABAM1 (BRISC and BRCA1 A complex member 1)
- USP20 (ubiquitin specific peptidase 20)
- UIMC1 (ubiquitin interaction motif containing 1)
- USP17L2 (ubiquitin specific peptidase 17 like family member 2)
- BRCC3 (BRCA1/BRCA2-containing complex subunit 3)
- USP13 (ubiquitin specific peptidase 13)
- OTUD7B (OTU deubiquitinase 7B)
- YOD1 (YOD1 deubiquitinase)
- USP8 (ubiquitin specific peptidase 8)
- USP16 (ubiquitin specific peptidase 16)
- PSMD14 (proteasome 26S subunit, non-ATPase 14)
- OTUD5 (OTU deubiquitinase 5)
- OTUB2 (OTU deubiquitinase, ubiquitin aldehyde binding 2)
- USP33 (ubiquitin specific peptidase 33)
- ATXN3 (ataxin 3)
